# 11973655-Table5

Organism: Homo sapiens
Source: Harmonizome dataset GeneSigDB Published Gene Signatures
Set type: PubMedID
Association: gene-PubMedID associations by PubMedID of publication reporting gene signature
Measurement: association by data aggregation

Genes (10):
- CD70 (CD70 molecule)
- DHODH (dihydroorotate dehydrogenase (quinone))
- HBA1 (hemoglobin subunit alpha 1)
- HDGF (heparin binding growth factor)
- HLA-DQB1 (major histocompatibility complex, class II, DQ beta 1)
- ITGA6 (integrin subunit alpha 6)
- MTHFD1 (methylenetetrahydrofolate dehydrogenase, cyclohydrolase and formyltetrahydrofolate synthetase 1)
- PLG (plasminogen)
- SOD1 (superoxide dismutase 1)
- TGFBI (transforming growth factor beta induced)

Study: PMID:11973655
Link: http://genesigdb.org/genesigdb/signaturedetail.jsp?signatureId=11973655-Table5
